cell-cell signaling by wnt (GO:0198738)
Homo sapiens, miEAA, GO Annotations indirect mature

microRNAs (95):
- hsa-miR-106b-5p
- hsa-miR-1207-5p
- hsa-miR-1234-3p
- hsa-miR-127-5p
- hsa-miR-128-3p
- hsa-miR-17-5p
- hsa-miR-185-5p
- hsa-miR-1909-3p
- hsa-miR-200b-3p
- hsa-miR-200c-3p
- hsa-miR-20a-5p
- hsa-miR-21-5p
- hsa-miR-216a-3p
- hsa-miR-2277-3p
- hsa-miR-26b-5p
- hsa-miR-3192-5p
- hsa-miR-324-5p
- hsa-miR-3620-3p
- hsa-miR-3667-3p
- hsa-miR-3681-3p
- hsa-miR-377-3p
- hsa-miR-3914
- hsa-miR-412-3p
- hsa-miR-4270
- hsa-miR-4278
- hsa-miR-429
- hsa-miR-4292
- hsa-miR-4300
- hsa-miR-4306
- hsa-miR-4441
- hsa-miR-4462
- hsa-miR-4467
- hsa-miR-451a
- hsa-miR-4644
- hsa-miR-4688
- hsa-miR-4691-5p
- hsa-miR-4704-3p
- hsa-miR-4763-3p
- hsa-miR-4787-5p
- hsa-miR-484
- hsa-miR-486-3p
- hsa-miR-504-5p
- hsa-miR-5192
- hsa-miR-548a-5p
- hsa-miR-548ab
- hsa-miR-548ad-5p
- hsa-miR-548ae-5p
- hsa-miR-548ak
- hsa-miR-548am-5p
- hsa-miR-548ap-5p
- hsa-miR-548aq-5p
- hsa-miR-548ar-5p
- hsa-miR-548as-5p
- hsa-miR-548au-5p
- hsa-miR-548ay-5p
- hsa-miR-548b-5p
- hsa-miR-548bb-5p
- hsa-miR-548c-5p
- hsa-miR-548d-5p
- hsa-miR-548h-5p
- hsa-miR-548i
- hsa-miR-548j-5p
- hsa-miR-548o-5p
- hsa-miR-548w
- hsa-miR-548y
- hsa-miR-559
- hsa-miR-5591-5p
- hsa-miR-6085
- hsa-miR-6090
- hsa-miR-6132
- hsa-miR-615-3p
- hsa-miR-6721-5p
- hsa-miR-6722-3p
- hsa-miR-6726-5p
- hsa-miR-6730-3p
- hsa-miR-6743-5p
- hsa-miR-6749-3p
- hsa-miR-6754-5p
- hsa-miR-6770-3p
- hsa-miR-6777-3p
- hsa-miR-6789-5p
- hsa-miR-6791-5p
- hsa-miR-6792-3p
- hsa-miR-6813-5p
- hsa-miR-6820-5p
- hsa-miR-6824-5p
- hsa-miR-6827-5p
- hsa-miR-6836-5p
- hsa-miR-7107-5p
- hsa-miR-8065
- hsa-miR-8084
- hsa-miR-8485
- hsa-miR-888-3p
- hsa-miR-920
- hsa-miR-93-5p
